Organism: Homo sapiens
Source: MSigDB 2026.2.Hs, Human Phenotype Ontology

Members (6):
TBX4, RSPO2, HYAL2, CTSK, TBCK, WNT3

Gene set: HP_ACROMELIA
Acromelia. Shortening of the extremities affecting primarily the distal parts of the limbs (hands and feet) in relation to the other segments of the limbs. [https://orcid.org/0000-0002-0736-9199]
Exact source: HP:0010884
